TG(18:4(6Z,9Z,12Z,15Z)/18:3(9Z,12Z,15Z)/22:6(4Z,7Z,10Z,13Z,16Z,19Z))
Homo sapiens, Harmonizome dataset HMDB Metabolites of Enzymes

Link: http://www.hmdb.ca/metabolites/HMDB55499
Set type: metabolite
Association: protein-metabolite associations by manual literature curation
Measurement: association by literature curation

Genes (34):
MTTP MOGAT3 LPL APOA5 CEL MGLL PNLIPRP1 CPT1A PNLIP APOB CETP DGAT1 CD36 CES1 LIPA APOA1 CPT1B DGAT2 APOC3 APOA4 MOGAT1 LIPC PNPLA3 LIPG PNPLA4
MOGAT2 LIPF SLC27A1 PNLIPRP2 P4HB PLB1 APOE LIPE CPT2
